Organism: Mus musculus
Source: Alliance of Genome Resources disease annotations
Evidence codes: IEA electronic annotation

Associated genes (1):
- Ttn (titin): implicated via orthology, IEA based on TTN (Hsa)

Disease: myofibrillar myopathy 9
A myofibrillar myopathy characterized by adult onset of slowly progressive muscle weakness involving the diaphragm and resulting in respiratory insufficiency that has material basis in heterozygous mutation in the TTN gene on chromosome 2q31.
Identifier: DOID:0111188
Synonyms: distal myopathy with early respiratory failure, autosomal dominant; Edstrom Myopathy; hereditary inclusion body myopathy with early respiratory failure; Hereditary Myopathy with Early Respiratory Failure; HIBM-ERF; HMERF
Parent terms: is a myofibrillar myopathy; is a respiratory failure; is a distal myopathy
